Organism: Homo sapiens
Source: Enrichr library PFOCR Pathways 2023
Set type: genes read from a pathway figure of a published paper
Resource: https://pfocr.wikipathways.org/

Genes (93):
UST BNC2 RASSF2 ZNF655 GGCT RUNDC3B ZER1 ARHGAP39 STX1A RIPOR2 CIDEC KCTD12 PID1 SLC30A4 MEIS1 GNAL STC1 TTLL7 ATP11A TARBP1 LRP11 DAPK1 ADAMTS1 DPYSL3 HECW2
PITX2 POGLUT2 FOSL1 RNF125 VAMP2 FGFR2 MYLK PMEPA1 SOBP SRPX ARHGEF19 ARNT2 CDC14A BCL2 SCARA3 MET DIO2 ZEB1 SNRPF NCAM1 PLEK APC CHPF WWTR1 HOMER1
SORBS2 SATB2 CSF1 OLFM1 HAPLN3 CD48 CPEB2 TSPAN18 SIDT2 BUB1 LPAR1 ADAMTSL3 CYP26B1 TMPRSS3 TNS1 OSBPL1A SNCG PI15 PCDH7 ZFP82 FGF7 LMO3 EPHB4 HELLS SVEP1
DSN1 FGFR1 FGF2 ZFP655 ZNF662 FST ANKRD44 EDIL3 SPART SCML1 CBX7 AGAP3 NRG1 RBM28 AMOTL1 ABCB6 SOX12 PLPP3

Gene list: PMC6543669 F2
Study: PMC6543669
